GO term: lipoprotein particle
Species: Homo sapiens
Database: Gene Ontology annotations
Description: A spherical particle containing non-covalently associated proteins and lipids. Examples are plasma lipoprotein particles which transport lipids in the blood or lymph.
Identifier: GO:1990777
Parent terms: is a protein-lipid complex
Child terms with annotated genes: plasma lipoprotein particle (24)
Aspect: cellular component
Evidence codes: IDA direct assay

Genes annotated directly (2):
- APP (amyloid beta precursor protein): part of, IDA (part of cerebrospinal fluid) PMID:22138302
- APOE (apolipoprotein E): part of, IDA (part of cerebrospinal fluid) PMID:22138302

Further genes annotated to more specific terms (22):
- PLA2G7 (phospholipase A2 group VII)
- APOC4 (apolipoprotein C4)
- APOM (apolipoprotein M)
- CLU (clusterin)
- PLTP (phospholipid transfer protein)
- APOA5 (apolipoprotein A5)
- APOH (apolipoprotein H)
- APOC2 (apolipoprotein C2)
- LCAT (lecithin-cholesterol acyltransferase)
- PCYOX1 (prenylcysteine oxidase 1)
- SELENOS (selenoprotein S)
- APOA4 (apolipoprotein A4)
- APOA1 (apolipoprotein A1)
- LPA (lipoprotein(a))
- HPR (haptoglobin-related protein)
- APOL1 (apolipoprotein L1)
- APOC3 (apolipoprotein C3)
- APOA2 (apolipoprotein A2)
- APOB (apolipoprotein B)
- CETP (cholesteryl ester transfer protein)
- APOC1 (apolipoprotein C1)
- PON1 (paraoxonase 1)
